Cell type: mast cell, large intestine
Species: Homo sapiens
Database: Human Reference Atlas ASCT+B tables
Located in: gut associated lymphoid tissue (GALT)/lamina propria; dermal skin-associated lymphoid tissue; subcutaneous skin-associated lymphoid tissue
Organ: large intestine
References: PMID:32160523 PMCID:PMC7155934; https://doi.org/10.1016/j.immuni.2020.02.001

Gene markers (2):
- MCT
- KIT (KIT proto-oncogene, receptor tyrosine kinase)

Protein markers (2):
KIT, MCT
